Organism: Homo sapiens
Source: Harmonizome dataset PFOCR Pathway Figure Associations 2023
Set type: pathway

Genes (7):
ATF2, CDCP1, EGF, EGFR, JUN, SPHK1, SRC

Set: PMC2752832__F7
Scheme for up-regulation of the PAI-1 gene by EGF in glioblastoma (Pathway Figure Optical Character Recognition, )
Study: PMC2752832
Link: https://pfocr.wikipathways.org/figures/PMC2752832__F7.html
